Organism: Homo sapiens
Source: Harmonizome dataset Pathway Commons Protein-Protein Interactions
Set type: interacting protein
Association: protein-protein associations from low-throughput or high-throughput protein-protein interaction data
Measurement: association by data aggregation

Genes (1):
- UBC (ubiquitin C)

Set: NBPF1
neuroblastoma breakpoint family, member 1. This gene is a member of the neuroblastoma breakpoint family (NBPF) which consists of dozens of recently duplicated genes primarily located in segmental duplications on human chromosome 1. This gene family has experienced its greatest expansion within the human lineage and has expanded, to a lesser extent, among primates in general. Members of this gene family are characterized by tandemly repeated copies of DUF1220 protein domains. Gene copy number variations in the human chromosomal region 1q21.1, where most DUF1220 domains are located, have been implicated in a number of developmental and neurogenetic diseases such as microcephaly, macrocephaly, autism, schizophrenia, mental retardation, congenital heart disease, neuroblastoma, and congenital kidney and urinary tract anomalies. Altered expression of some gene family members is associated with several types of cancer. This gene family contains numerous pseudogenes. [provided by RefSeq, Apr 2013] (NCBI Entrez Gene Database, 55672)
Link: http://www.ncbi.nlm.nih.gov/gene/55672
